Organism: Homo sapiens
Source: Probes & Drugs

Targets (5):
- CYP2C9 (cytochrome P450 family 2 subfamily C member 9): biochemical pActivity 4.89
- CYP2D6 (cytochrome P450 family 2 subfamily D member 6 (gene/pseudogene)): biochemical pActivity 4.48
- FABP3 (fatty acid binding protein 3): biochemical pActivity 5.49
- FABP4 (fatty acid binding protein 4): biochemical pActivity 7.06
- FABP5 (fatty acid binding protein 5): biochemical pActivity 7.07

Compound: RO6806051
